# long-chain fatty acid omega-hydroxylase activity

Organism: Homo sapiens
Source: Gene Ontology annotations
Aspect: molecular function
Evidence codes: EXP inferred from experiment; IDA direct assay; IEA electronic annotation

Catalysis of the reaction: an omega-methyl-long-chain fatty acid + O2 + reduced [NADPH--hemoprotein reductase] = an omega-hydroxy-long-chain fatty acid + H+ + H2O + oxidized [NADPH--hemoprotein reductase]. A long-chain fatty acid has an aliphatic tail containing 13 to 22 carbons.

Genes annotated directly (8):
- CYP4A22 (cytochrome P450 family 4 subfamily A member 22): enables, IEA
- CYP4F3 (cytochrome P450 family 4 subfamily F member 3): enables, IDA PMID:11461919; IDA PMID:15145985; IDA PMID:15364545; IDA PMID:18577768; 1 more
- CYP2U1 (cytochrome P450 family 2 subfamily U member 1): enables, EXP PMID:14660610; EXP PMID:24563460; IEA
- CYP1A1 (cytochrome P450 family 1 subfamily A member 1): enables, IDA PMID:18577768
- CYP4F2 (cytochrome P450 family 4 subfamily F member 2): enables, IDA PMID:15145985; IDA PMID:18577768; IEA
- CYP4A11 (cytochrome P450 family 4 subfamily A member 11): enables, EXP PMID:10553002; IDA PMID:15145985; EXP PMID:1739747; EXP PMID:7679927; 1 more
- CYP4F11 (cytochrome P450 family 4 subfamily F member 11): enables, IDA PMID:15364545; EXP PMID:19932081; EXP PMID:37373382; IEA
- CYP4V2 (cytochrome P450 family 4 subfamily V member 2): enables, IEA

Identifier: GO:0102033
Parent terms: is a fatty acid omega-hydroxylase activity
